# RNA endonuclease activity producing 5'-phosphomonoesters, hydrolytic mechanism

Organism: Escherichia coli K-12
Source: Gene Ontology annotations
Aspect: molecular function
Evidence codes: IBA biological aspect of ancestor; IDA direct assay; IEA electronic annotation

Catalysis of the hydrolysis of ester linkages within ribonucleic acids by creating internal breaks to yield 5'-phosphomonoesters.

Genes annotated directly (4):
- chpB (endoribonuclease toxin ChpB): enables, IDA PMID:15901733
- nfi (endonuclease V): enables, IBA
- rbn (ribonuclease BN): enables, IDA PMID:19366704; IEA
- yicC (putative RNase adaptor protein YicC): enables, IDA PMID:34815358; IBA

Further genes annotated to more specific terms (5):
rnpA, rne, rnhB, rnhA, rnc

Identifier: GO:0016891
Synonyms: endoribonuclease activity, producing 5'-phosphomonoesters
Parent terms: is a RNA endonuclease activity; is a hydrolase activity, acting on ester bonds
Child terms with annotated genes: RNA-DNA hybrid ribonuclease activity (2); ribonuclease III activity (1); ribonuclease P activity (1); ribonuclease E activity (1); 3'-tRNA processing endoribonuclease activity (2)
